Set: MP_DOUBLE_INLET_HEART_LEFT_VENTRICLE
Species: Mus musculus
Database: MSigDB 2026.2.Mm, Mammalian Phenotype Ontology
Description: congenital heart defect in which both atriums are connected to the left ventricle, with a hypoplastic right ventricle often present, which may be on the opposite side of the heart
Exact source: MP:0010433

Members (7):
Tll1, Foxj1, Setd5, Shroom3, B9d2, Sh3pxd2a, Tgfb2
